PMC8529724-12943 2021 1430 MOESM9 ESM.docx-10-5-FU STK36
Homo sapiens, Enrichr library Rummagene kinases

Study: PMC8529724
Set type: gene sets mined from supplementary tables of open-access papers
Resource: https://rummagene.com/

Genes (70):
- METTL2A (methyltransferase 2A, tRNA N3-cytidine)
- FANCA (FA complementation group A)
- LRR1 (leucine rich repeat protein 1)
- BCAS1 (brain enriched myelin associated protein 1)
- AKIP1 (A-kinase interacting protein 1)
- NDOR1 (NADPH dependent diflavin oxidoreductase 1)
- MIIP (migration and invasion inhibitory protein)
- DHX37 (DEAH-box helicase 37)
- SKAP2 (src kinase associated phosphoprotein 2)
- USP31 (ubiquitin specific peptidase 31)
- IFT54 (intraflagellar transport 54)
- STK40 (serine/threonine kinase 40)
- FBXO7 (F-box protein 7)
- TCF25 (TCF25 ribosome quality control complex subunit)
- MICAL1 (microtubule associated monooxygenase, calponin and LIM domain containing 1)
- TBC1D16 (TBC1 domain family member 16)
- SH3BP1 (SH3 domain binding protein 1)
- ABCB1 (ATP binding cassette subfamily B member 1)
- USP19 (ubiquitin specific peptidase 19)
- IRAK4 (interleukin 1 receptor associated kinase 4)
- IQCK (IQ motif containing K)
- AFMID (arylformamidase)
- GSDMA (gasdermin A)
- FARP1 (FERM, ARH/RhoGEF and pleckstrin domain protein 1)
- ZNF358 (zinc finger protein 358)
- TTC3 (tetratricopeptide repeat domain 3)
- RILPL1 (Rab interacting lysosomal protein like 1)
- SLC38A10 (solute carrier family 38 member 10)
- TOMM34 (translocase of outer mitochondrial membrane 34)
- DHX57 (DExH-box helicase 57)
- RMND5B (required for meiotic nuclear division 5 homolog B)
- SLC28A2 (solute carrier family 28 member 2)
- SENP7 (SUMO specific peptidase 7)
- KRAS (KRas proto-oncogene, GTPase)
- RLF (RLF zinc finger)
- FASTKD4 (FASTK mitochondrial RNA regulator 4)
- SMPD2 (sphingomyelin phosphodiesterase 2)
- ASCC3 (activating signal cointegrator 1 complex subunit 3)
- KLC2 (kinesin light chain 2)
- PGM3 (phosphoglucomutase 3)
- TMEM132A (transmembrane protein 132A)
- MUC20 (mucin 20, cell surface associated)
- QRICH1 (glutamine rich 1)
- RNF123 (ring finger protein 123)
- RNF43 (ring finger protein 43)
- MC1R (melanocortin 1 receptor)
- WASHC2A (WASH complex subunit 2A)
- PPP1R15A (protein phosphatase 1 regulatory subunit 15A)
- SART3 (spliceosome associated factor 3, U4/U6 recycling protein)
- SUCLG2 (succinate-CoA ligase GDP-forming subunit beta)
- ZCCHC14 (zinc finger CCHC-type containing 14)
- CCDC50 (coiled-coil domain containing 50)
- UBE3D (ubiquitin protein ligase E3D)
- CLRN3 (clarin 3)
- MAVS (mitochondrial antiviral signaling protein)
- NRBP2 (nuclear receptor binding protein 2)
- MEAK7 (MTOR associated protein MEAK7)
- NAA40 (N-alpha-acetyltransferase 40, NatD catalytic subunit)
- MTERF4 (mitochondrial transcription termination factor 4)
- PUS7L (pseudouridine synthase 7 like)
- ZWILCH (zwilch kinetochore protein)
- STK31 (serine/threonine kinase 31)
- WASHC2C (WASH complex subunit 2C)
- METTL2B (methyltransferase 2B, tRNA N3-cytidine)
- TMPRSS2 (transmembrane serine protease 2)
- WWC1 (WW and C2 domain containing 1)
- FBXO3 (F-box protein 3)
- PODXL (podocalyxin like)
- TRIM47 (tripartite motif containing 47)
- HELZ2 (helicase with zinc finger 2)
